Organism: Homo sapiens
Source: Enrichr library DisGeNET
Set type: genes associated with a disease
Resource: https://www.disgenet.org

Genes (30):
CRTC1, TPH1, XBP1, CLOCK, KYAT3, S100A10, HTR1A, PDLIM5, HTR2C, HTR2A, CYP2D6, LITAF, CREB1, HSPA1A, HTR1B, APOA4, FKBP5, PRL, TAT, DRD2, HSPA1B, APOA1, TNF, SOSTDC1, ARRB2,
MAOA, APOE, SLC6A4, HSPA1L, CRHR1

Gene list: Major depression, single episode
